Gene set: Activated Protein C Resistance
Species: Homo sapiens
Database: Enrichr library DisGeNET
Set type: genes associated with a disease
Resource: https://www.disgenet.org

Genes (30):
ACE, APC, APOH, COX8A, CPB2, F10, F2, F3, F5, F8, F9, FGG, HRG, JAK2, MTHFR, PC, PLG, PRH1, PRH2, PROC, PROCR, PROS1, SERPINB2, SERPINC1, SERPINE1,
SHBG, SLC19A2, TFPI, UTP25, VWF
